Organism: Mus musculus
Source: Mouse Genome Informatics, Mammalian Phenotype annotations of single-gene genotypes

Genes whose perturbation gives this phenotype (1):
- Fbn1 (fibrillin 1): Fbn1<Tsk>/Fbn1<+> PMID:9490728; Fbn1<tm1.2Lysa>/Fbn1<tm1.2Lysa> PMID:20529844; Fbn1<tm1.2Lysa>/Fbn1<+> PMID:20529844

Phenotype: abnormal cutaneous microfibril morphology
any structural anomaly of the fiber-like strand of fibrillin that forms the scaffold of the cutaneous elastic fibers found in the extracellular matrix of the skin
Identifier: MP:0008419
Parent terms: is a abnormal cutaneous elastic fiber morphology
